Organism: Mus musculus
Source: Alliance of Genome Resources curated wild-type expression
Aspect: anatomical structure

Genes expressed here (1):
- Cdh2 (cadherin 2): (TS23, RNA in situ) PMID:21267068

Structure: T13 annulus fibrosus
Identifier: EMAPA:19528
Parent terms: is a annulus fibrosus; part of T13 intervertebral disc
